GO term: protein tyrosine kinase binding
Species: Drosophila melanogaster
Database: Gene Ontology annotations
Description: Binding to protein tyrosine kinase.
Identifier: GO:1990782
Synonyms: tyrosine kinase binding
Parent terms: is a protein kinase binding
Child terms with annotated genes: receptor tyrosine kinase binding (11)
Aspect: molecular function
Evidence codes: IPI physical interaction

Genes annotated directly (3):
- tub (tube): enables, IPI with pll (part of Toll signaling pathway) PMID:10512628
- dome (domeless): enables, IPI with hop PMID:26658615
- et (eye transformer): enables, IPI with hop PMID:26658615

Further genes annotated to more specific terms (11):
Cbl, CG13398, chico, cnk, Crk, csw, Egfrap, Lnk, Shc, spri, stumps
